Organism: Homo sapiens
Source: Human Reference Atlas ASCT+B tables
Organ: allen brain
References: Siletti, Kimberly et al. 2022. "Transcriptomic diversity of cell types across the adult human brain." bioRxiv. https://doi.org/10.1101/2022.10.12.511898; https://doi.org/10.1101/2022.10.12.511898

Gene markers (3):
- GATA3 (GATA binding protein 3)
- CTC-535M15.2
- HPGD (15-hydroxyprostaglandin dehydrogenase)

Cell type: Splat_353, allen brain
Located in: thalamus
